Gene list: GOBP_POSITIVE_REGULATION_OF_CIRCADIAN_SLEEP_WAKE_CYCLE_NON_REM_SLEEP
Species: Mus musculus
Database: MSigDB 2026.2.Mm, GO biological process
Description: positive regulation of circadian sleep/wake cycle, non-REM sleep
Exact source: GO:0046010

Members (9):
- Alb (albumin)
- Casp1 (caspase 1)
- Ghrh (growth hormone releasing hormone)
- Ghrhr (growth hormone releasing hormone receptor)
- Ghrl (ghrelin)
- Mtnr1b (melatonin receptor 1B)
- Ptger2 (prostaglandin E receptor 2 (subtype EP2))
- Ptger3 (prostaglandin E receptor 3 (subtype EP3))
- Ptger4 (prostaglandin E receptor 4 (subtype EP4))
